bay 11-7082
Homo sapiens, DSigDB

Evidence: ChEMBL activity

Targets (7):
- ALDH1A1 (aldehyde dehydrogenase 1 family member A1): Potency 63.1 nM; Potency 56.2 nM
- ATAD5 (ATPase family AAA domain containing 5): Potency 20587.8 nM
- CBX1 (chromobox 1): Potency 39810.7 nM
- CDK1 (cyclin dependent kinase 1)
- DRD1 (dopamine receptor D1): Potency 12589.3 nM
- EHMT2 (euchromatic histone lysine methyltransferase 2): Potency 1122.0 nM; Potency 1584.9 nM
- KAT2A (lysine acetyltransferase 2A): Potency 22387.2 nM
